Organism: Homo sapiens
Source: Enrichr library ARCHS4 Kinases Coexp
Set type: genes whose expression correlates most with the named gene across public RNA-seq samples
Resource: http://amp.pharm.mssm.edu/archs4

Genes (299):
ADRM1 AHCY ALYREF ANLN ARHGAP11A ARL6IP1 ASPM ATAD3A ATIC ATXN2L AURKA AURKB BIRC5 BOP1 BUB1 BUB1B BUB3 C1QBP CAD CARM1 CCDC86 CCNA2 CCNB1 CCNB2 CCNF
CCT3 CCT4 CCT5 CCT6A CCT7 CDC25A CDC25B CDC25C CDC6 CDCA2 CDCA3 CDCA4 CDCA5 CDCA8 CDK1 CDKN3 CDT1 CENPA CENPE CENPN CENPO CEP55 CHAF1A CHERP CHTF18
CIP2A CKAP2 CKAP2L CKAP5 CKS1B CKS2 CLUH CSE1L CTPS1 DAZAP1 DDX39A DDX54 DEPDC1 DEPDC1B DIAPH3 DKC1 DLGAP5 DTYMK DYNC2I2 E2F1 ECT2 EFTUD2 EIF3B EIF3C EIF4G1
EIF5A ENTR1 ERCC6L ESPL1 EXO1 FANCI FARSA FBXO5 FEN1 FKBP4 FOXM1 GANAB GAPDH GART GCN1 GEMIN4 GINS1 GRWD1 GTSE1 H2AX HASPIN HCFC1 HDGF HJURP HMGA1
HMGB2 HMMR HNRNPA2B1 HNRNPAB HNRNPC HNRNPD HNRNPF HNRNPL HNRNPUL1 HSP90AB1 HSPD1 IGF2BP1 ILF2 ILF3 INCENP IPO4 IQGAP3 JPT2 KHSRP KIF11 KIF14 KIF15 KIF18A KIF18B KIF20A
KIF20B KIF22 KIF23 KIF2C KIF4A KIFC1 KNSTRN KPNA2 KPNB1 LARP1 LMNB1 LMNB2 MAD2L1 MAZ MCM2 MCM3 MCM4 MCM7 MDC1 MELK MKI67 MRPL12 MRPL37 MRPS2 MRTO4
MYBBP1A MYBL2 NACC1 NCAPD2 NCAPD3 NCAPG NCAPG2 NCAPH NDC1 NDC80 NEK2 NEMP1 NOC2L NOLC1 NONO NPM3 NSD2 NSUN2 NT5DC2 NUF2 NUP153 NUP188 NUP205 NUP62 NUSAP1
OIP5 ORC1 PA2G4 PAICS PARP1 PBK PCNA PES1 PGAM1 PHB1 PHF19 PIMREG PKM PKMYT1 PLK4 POC1A POLA2 POLD1 POLD2 POLR1A PPIA PPM1G PRC1 PRMT1 PRMT5
PRPF19 PRR11 PRRC2A PSMD2 PSMD3 PSME3 PSRC1 PTBP1 PTTG1 PYCR1 RACGAP1 RAD54L RAN RANBP1 RANGAP1 RAVER1 RCC1 RCC2 RECQL4 REEP4 RFC3 RFWD3 RNF26 RPL8 RRM2
RRP1B RUMY1 RUMY2 RUMY3 RUMY4 RUVBL1 SACK1D SAE1 SAPCD2 SENP3 SERBP1 SF3A1 SF3B2 SF3B3 SF3B4 SGO1 SGO2 SHCBP1 SHMT2 SIGMAR1 SKA3 SLC1A5 SLC39A1 SMC1A SMC4
SMPD4 SNRNP200 SNRPA SNRPB SPAG5 SPDL1 SPINDOC SRM SRRT SRSF1 SSRP1 STIL STIP1 TACC3 TCF3 TCOF1 TEAD4 THOP1 TICRR TIMELESS TMPO TOMM40 TOP2A TPX2 TRAIP
TRAP1 TRIM28 TRIP13 TROAP TSR1 TTK TTLL12 TUBA1B TUBB TUBB4B TUBG1 TUFM TYMS U2AF2 UBE2C UBE2S UBE2T VARS1 WDR5 XPO5 XRCC6 YARS1 YBX1 ZWINT

Gene set: PLK1 human kinase ARCHS4 coexpression
